Organism: Homo sapiens
Source: MSigDB 2026.2.Hs, GO biological process

Members (23):
- CLDN18 (claudin 18)
- CLDN2 (claudin 2)
- CLDN10 (claudin 10)
- CLDN8 (claudin 8)
- CLDN12 (claudin 12)
- CLDN6 (claudin 6)
- CLDN1 (claudin 1)
- CX3CL1 (C-X3-C motif chemokine ligand 1)
- CLDN19 (claudin 19)
- CLDN20 (claudin 20)
- CLDN7 (claudin 7)
- CLDN9 (claudin 9)
- CLDN22 (claudin 22)
- CLDN17 (claudin 17)
- CLDN5 (claudin 5)
- BMP2 (bone morphogenetic protein 2)
- CLDN16 (claudin 16)
- CLDN11 (claudin 11)
- CLDN3 (claudin 3)
- CLDN4 (claudin 4)
- CLDN23 (claudin 23)
- CLDN15 (claudin 15)
- CLDN14 (claudin 14)

Gene set: GOBP_CALCIUM_INDEPENDENT_CELL_CELL_ADHESION
calcium-independent cell-cell adhesion
Exact source: GO:0016338
